# protein-containing complex binding

Organism: Candidozyma auris
Source: Gene Ontology annotations
Aspect: molecular function
Evidence codes: IEA electronic annotation

Binding to a macromolecular complex.

Genes annotated directly (3):
- B9J08_001138: enables, IEA
- B9J08_002865: enables, IEA
- B9J08_003115: enables, IEA

Further genes annotated to more specific terms (35):
CJI97_005470 B9J08_004138 CJI97_000475 B9J08_001463 B9J08_000045 B9J08_001869 B9J08_000704 B9J08_002987 B9J08_005136 B9J08_004653 CJI97_000051 B9J08_001647 B9J08_004346 B9J08_002608 CJI97_002688 B9J08_004989 CJI97_004051 B9J08_005002 MRS7 GPA2 B9J08_000803 B9J08_001137 CJI97_004357 B9J08_005213 B9J08_003478
B9J08_000810 B9J08_001823 RAD51 B9J08_003972 B9J08_004744 B9J08_000475 B9J08_003239 B9J08_004523 CJI97_002474 B9J08_000372

Identifier: GO:0044877
Synonyms: protein complex binding
Parent terms: is a binding
Child terms with annotated genes: anaphase-promoting complex binding (4); nucleosome binding (4); G-protein beta/gamma-subunit complex binding (4); ribonucleoprotein complex binding (7); actin filament binding (12); proteasome binding (1); Arp2/3 complex binding (2); Swi5-Sfr1 complex binding (1); nascent polypeptide-associated complex binding (1)
